Organism: Aspergillus nidulans FGSC A4
Source: Gene Ontology annotations
Aspect: molecular function
Evidence codes: IBA biological aspect of ancestor; IEA electronic annotation

Genes annotated directly (1):
- chiA: enables, IBA; IEA

Genes annotated directly: enables, IBA (8):
- ANIA_11059 (uncharacterized protein)
- ANIA_11063
- ANIA_00221 (glycoside hydrolase family 18 protein)
- ANIA_11233 (uncharacterized protein)
- chiB
- ANIA_05454 (glycoside hydrolase family 18 protein)
- ANIA_00299 (glycoside hydrolase family 18 protein)
- ANIA_05161 (uncharacterized protein)

Further genes annotated to more specific terms (15):
- ANIA_00509 (uncharacterized protein)
- ANIA_00517 (uncharacterized protein)
- ANIA_00541 (uncharacterized protein)
- ANIA_00549 (uncharacterized protein)
- ANIA_00933 (protein crhC)
- ANIA_03053 (protein crhD)
- ANIA_03914 (protein crhA)
- ANIA_05077 (uncharacterized protein)
- ANIA_06948 (protein crhE)
- ANIA_07613 (uncharacterized protein)
- ANIA_08481 (uncharacterized protein)
- ANIA_09390 (protein chiC)
- ANIA_10502 (uncharacterized protein)
- ANIA_10838 (uncharacterized protein)
- utr2 (chitin transglycosylase crhB)

GO term: chitinase activity
Catalysis of the hydrolysis of (1->4)-beta linkages of N-acetyl-D-glucosamine (GlcNAc) polymers of chitin and chitodextrins.
Identifier: GO:0004568
Parent terms: is a hydrolase activity, hydrolyzing O-glycosyl compounds
Child terms with annotated genes: endochitinase activity (22)
